Organism: Mus musculus
Source: Gene Ontology annotations
Aspect: biological process
Evidence codes: IMP mutant phenotype

Genes annotated directly (1):
- Mir682 (microRNA 682): acts upstream of or within, IMP PMID:20841498

GO term: myoblast proliferation involved in skeletal muscle regeneration
The multiplication or reproduction of myoblasts, resulting in the expansion of the cell population. This occurs as part of skeletal muscle regeneration. A myoblast is a mononucleate cell type that, by fusion with other myoblasts, gives rise to the myotubes that eventually develop into skeletal muscle fibers.
Identifier: GO:0014844
Parent terms: is a myoblast proliferation; part of skeletal muscle tissue regeneration
